Transcription factor: GMEB1 (glucocorticoid modulatory element binding protein 1)
Organism: Homo sapiens
Source: TFLink, small- and large-scale evidence (part 1 of 2)

Targets (3956):
AAK1, AAMP, AANAT, AAR2, AARS2, AARSD1, AASDH, AASDHPPT, ABCA3, ABCA5, ABCB10, ABCB6, ABCB8, ABCC5, ABCE1, ABCF2, ABHD11, ABHD14A, ABHD14A-ACY1, ABHD17B, ABITRAM, ABLIM2, ACACA, ACAD10, ACAD8,
ACAD9, ACADVL, ACAP3, ACBD5, ACBD6, ACCS, ACD, ACOT8, ACOX1, ACP1, ACP2, ACP6, ACTL6A, ACTN4, ACTR2, ACTR3, ACTR5, ACTR8, ACVR1C, ACYP1, ADAMTSL5, ADAT2, ADAT3, ADGRE2, ADGRE3,
ADGRV1, ADIPOR2, ADK, ADNP, ADO, ADSS1, ADSS2, AEBP2, AFF1, AFF4, AFG1L, AFG3L2, AGA, AGBL3, AGFG2, AGGF1, AGTPBP1, AHCY, AHCYL1, AHCYL2, AHI1, AHRR, AHSA1, AIMP2, AIRIM,
AJUBA, AK2, AK6, AKAP10, AKAP9, AKIRIN2, AKT1S1, AKT2, AKTIP, ALDH16A1, ALDH1A2, ALG10, ALG14, ALG2, ALG5, ALG6, ALG8, ALKBH2, ALKBH3, ALKBH5, ALKBH7, ALX4, AMACR, AMIGO2, AMMECR1,
AMN1, AMZ2, ANAPC10, ANAPC15, ANAPC16, ANAPC2, ANAPC5, ANAPC7, ANGEL1, ANGPTL4, ANKHD1, ANKHD1-EIF4EBP3, ANKLE2, ANKRA2, ANKRD11, ANKRD13A, ANKRD13C, ANKRD16, ANKRD23, ANKRD24, ANKRD28, ANKRD37, ANKRD39, ANKRD42, ANKRD54,
ANKRD9, ANKS1A, ANKZF1, ANP32B, ANP32E, ANPEP, ANTXR1, ANXA4, ANXA6, AOAH, AOPEP, AP1G1, AP2A2, AP2B1, AP2M1, AP2S1, AP3B2, AP3M1, AP3S1, AP4M1, AP4S1, AP5S1, AP5Z1, APAF1, APBA2,
APBA3, APBB3, APEH, APEX2, API5, APPBP2, APRT, AQR, ARAP1, ARB2A, AREL1, ARF3, ARFGAP1, ARFIP2, ARHGAP1, ARHGAP5, ARHGAP6, ARHGDIA, ARHGEF1, ARHGEF12, ARHGEF17, ARHGEF19, ARHGEF37, ARHGEF7, ARHGEF9,
ARID1A, ARID1B, ARID2, ARID4A, ARIH1, ARK2N, ARL1, ARL13B, ARL14EP, ARL16, ARL4A, ARL5B, ARL6, ARL6IP6, ARL8B, ARMC1, ARMC5, ARMH4, ARPC2, ARPC3, ARPC4, ARPC4-TTLL3, ARPC5, ARPC5L, ARPP19,
ARRB2, ARRDC1, ARRDC2, ARRDC3, ARRDC4, ARV1, ASB13, ASB3, ASCC1, ASCC2, ASCC3, ASF1A, ASIC4, ASL, ASMTL, ASPSCR1, ASXL1, ATAD2, ATAD3A, ATAD5, ATF1, ATF4, ATF7, ATF7-NPFF, ATF7IP,
ATG12, ATG13, ATG16L1, ATG3, ATG4A, ATG4B, ATG4C, ATG7, ATG9A, ATL1, ATL2, ATL3, ATN1, ATP10B, ATP11B, ATP13A2, ATP2C1, ATP5F1B, ATP5F1D, ATP5IF1, ATP5MC1, ATP5MF, ATP5MF-PTCD1, ATP5MG, ATP5PF,
ATP5PO, ATP6AP1, ATP6AP2, ATP6V0A1, ATP6V0A2, ATP6V0B, ATP6V0D1, ATP6V0E1, ATP6V1B2, ATP6V1D, ATP6V1F, ATP6V1G2, ATP6V1G2-DDX39B, ATP8A1, ATP9B, ATPAF2, ATPSCKMT, ATR, ATRAID, ATRN, ATXN10, ATXN2L, AURKA, AURKAIP1, AURKB,
AXL, B3GALNT2, B3GALT6, B3GAT3, BABAM1, BABAM2, BAG6, BAHCC1, BAIAP3, BANF1, BANP, BAP1, BAP18, BATF3, BAX, BAZ1B, BBS2, BBS5, BBS9, BCAS2, BCKDK, BCL2L1, BCL2L11, BCL2L12, BCL2L13,
BCL2L14, BCL7B, BCL7C, BCLAF1, BDP1, BECN1, BET1L, BFSP1, BIRC2, BIRC5, BIRC6, BKGD, BLM, BLOC1S4, BLTP1, BLTP2, BLZF1, BMI1, BMP2K, BOD1, BOD1L1, BOLA1, BORA, BORCS5, BORCS7,
BORCS7-ASMT, BORCS8, BPGM, BRAF, BRAP, BRCA1, BRCA2, BRD3OS, BRD7, BRF1, BRF2, BRME1, BROX, BRPF1, BRWD1, BSCL2, BSDC1, BSG, BTAF1, BTBD7, BTBD9, BTF3, BTRC, BUB1B, BUB3,
BUD13, BUD23, BYSL, C10orf143, C10orf53, C11orf71, C11orf96, C12orf43, C12orf76, C14orf39, C15orf62, C16orf46, C17orf58, C17orf75, C18orf21, C18orf32, C19orf38, C19orf44, C19orf48P, C19orf53, C1GALT1C1, C1orf105, C1orf159, C1orf174, C1orf35,
C1orf53, C1orf74, C22orf23, C22orf46P, C2CD2L, C2CD3, C2CD5, C2orf15, C2orf42, C2orf69, C2orf81, C3orf38, C3orf80, C3orf85, C3orf86P, C4orf33, C5orf15, C5orf24, C6orf52, C6orf62, C7orf25, C8orf33, C8orf44, C9orf40, C9orf43,
C9orf72, C9orf85, CA13, CAAP1, CAB39, CAB39L, CACNA1A, CACYBP, CAD, CADM4, CALCOCO1, CALM1, CALM2, CALM3, CALR, CALR3, CAMK2G, CAMKK1, CAMKMT, CAMLG, CAMTA1, CAMTA2, CAND1, CANX, CAPG,
CAPN1, CAPN10, CAPN15, CAPNS1, CAPZA1, CAPZA2, CARD8, CARF, CARNMT1, CARS2, CASC3, CASP3, CASP9, CATSPERD, CBFA2T2, CBFB, CBR4, CBX7, CC2D1A, CCAR1, CCAR2, CCDC106, CCDC107, CCDC124, CCDC126,
CCDC138, CCDC146, CCDC148, CCDC150, CCDC157, CCDC163, CCDC169, CCDC171, CCDC174, CCDC18, CCDC191, CCDC22, CCDC24, CCDC25, CCDC47, CCDC51, CCDC57, CCDC59, CCDC66, CCDC7, CCDC71, CCDC77, CCDC86, CCDC88A, CCDC90B,
CCDC97, CCM2, CCN1, CCNC, CCND3, CCNE1, CCNH, CCNI, CCNK, CCNL1, CCNL2, CCNT2, CCP110, CCPG1, CCT3, CCT5, CCT6A, CCT6B, CCT7, CCT8, CCZ1B, CD164, CD2AP, CD55, CD72,
CDC20, CDC26, CDC37, CDC37L1, CDC42, CDC42SE1, CDC45, CDC6, CDC73, CDCA3, CDCA4, CDCA5, CDCA8, CDHR2, CDIP1, CDK11A, CDK13, CDK17, CDK19, CDK20, CDK5, CDK5RAP1, CDK5RAP2, CDK5RAP3, CDK8,
CDKL3, CDKN2AIP, CDKN2C, CDKN2D, CDNF, CDS2, CELF1, CELF4, CENPH, CENPI, CENPL, CENPM, CENPO, CENPP, CENPQ, CENPT, CENPU, CENPW, CEP120, CEP131, CEP162, CEP290, CEP43, CEP44, CEP55,
CEP57L1, CEP72, CEP76, CEP78, CEP83, CEP85, CEP95, CERS6, CERT1, CES2, CFAP119, CFAP20, CFAP20DC, CFAP210, CFAP298, CFAP298-TCP10L, CFAP299, CFAP410, CFAP61, CFAP73, CFAP96, CFAP99, CFDP1, CFL1, CGB2,
CGGBP1, CHAC2, CHAMP1, CHCHD1, CHCHD2, CHCHD3, CHCHD6, CHCT1, CHD1, CHD2, CHD8, CHEK1, CHEK2, CHFR, CHGB, CHIC1, CHID1, CHLSN, CHMP1B, CHMP2A, CHMP2B, CHMP4B, CHMP7, CHP1, CHPF,
CHRAC1, CHST10, CHST2, CHSY1, CHTF18, CHTOP, CIAO2A, CIAO2B, CIAPIN1, CIC, CISD2, CITED2, CKAP2, CKAP2L, CKAP5, CKB, CKS1B, CLASP2, CLBA1, CLCC1, CLCN3, CLCN6, CLCN7, CLDN12, CLEC16A,
CLINT1, CLK2, CLN3, CLNS1A, CLP1, CLPB, CLPTM1, CLPX, CLTCL1, CLUH, CMBL, CMSS1, CMTR2, CNBD2, CNGA4, CNOT1, CNOT10, CNOT2, CNOT4, CNOT6L, CNOT7, CNOT8, CNOT9, CNPY2, CNTD1,
COA1, COA3, COA7, COG3, COG5, COG7, COL15A1, COL4A5, COL4A6, COLGALT1, COMMD10, COMMD2, COMMD4, COMMD9, COP1, COPA, COPB2, COPE, COPS2, COPS4, COPS7A, COPS7B, COPS8, COPZ1, COQ4,
COQ5, COQ6, COQ7, COQ9, CORO1A, CORO1C, CORO7, COTL1, COX10, COX14, COX15, COX16, COX19, COX20, COX6A1, COX7A2, COX7A2L, COX8A, COXFA4, COXFA4L2, CPAMD8, CPAP, CPEB3, CPEB4, CPNE1,
CPOX, CPSF2, CPSF7, CRAMP1, CRCP, CREB3, CREBBP, CREBL2, CREBRF, CREM, CRIPAK, CRLF3, CRLS1, CRNKL1, CRTC1, CRYBG2, CS, CSAG1, CSDE1, CSNK1A1, CSNK1D, CSNK2A1, CSNK2B, CSRNP2, CSTF1,
CSTF2T, CSTF3, CTCF, CTDP1, CTDSP1, CTF1, CTNNA1, CTNNB1, CTR9, CTSH, CTTN, CTU1, CTU2, CUEDC2, CUL4A, CUL9, CUTA, CUX1, CWC15, CWC22, CWC25, CXCL3, CXXC1, CYB561A3, CYB561D2,
CYB5A, CYB5B, CYB5D2, CYB5R4, CYB5R5, CYC1, CYCS, CYLD, CYP4F2, CYP4V2, CYP51A1, CYTH2, DAGLB, DALRD3, DAXX, DAZAP1, DAZAP2, DBF4, DBNDD2, DBP, DCAF1, DCAF13, DCAF15, DCAF7, DCAKD,
DCBLD1, DCHS2, DCP1A, DCP1B, DCPH1, DCTN4, DCTN5, DCUN1D3, DCUN1D5, DDIT4, DDOST, DDX1, DDX17, DDX18, DDX19A, DDX21, DDX23, DDX25, DDX39B, DDX3X, DDX41, DDX42, DDX46, DDX47, DDX49,
DDX5, DDX50, DDX51, DDX54, DDX55, DDX56, DECR1, DEDD, DEDD2, DEK, DENND1A, DENND6A, DENR, DERL1, DERL2, DESI1, DESI2, DEUP1, DFFA, DGAT2, DGCR8, DGKA, DHDDS, DHODH, DHRS1,
DHRS13, DHX15, DHX33, DHX38, DHX40, DHX57, DIABLO, DIAPH1, DICER1, DIMT1, DIP2A, DIS3L, DLAT, DLD, DLG4, DLL4, DMAC2L, DMAP1, DMGDH, DMTF1, DMXL1, DNAAF19, DNAAF3, DNAAF4, DNAH14,
DNAJA2, DNAJA3, DNAJB11, DNAJB12, DNAJB5, DNAJB6, DNAJC10, DNAJC11, DNAJC14, DNAJC16, DNAJC17, DNAJC19, DNAJC2, DNAJC24, DNAJC27, DNAJC28, DNAJC30, DNAJC5, DNAJC8, DNLZ, DNM1L, DNM2, DNMT3A, DNTTIP1, DOHH,
DOP1A, DOT1L, DPAGT1, DPEP1, DPH1, DPM3, DPP8, DPP9, DR1, DRAM1, DRC10, DRC3, DRC9, DSE, DSG2, DSN1, DSTN, DSTYK, DTD2, DTWD1, DTWD2, DTYMK, DUS1L, DUS2, DUS4L,
DUSP10, DUSP11, DUSP19, DUSP28, DUSP3, DUSP6, DUT, DXO, DYNC1H1, DYNC1I1, DYNC1I2, DYNC2H1, DYNC2I2, DYNC2LI1, DYNLT2, DYNLT3, DYRK3, DZANK1, E2F5, E2F6, E4F1, EAF2, EBAG9, EBF2, ECE1,
ECH1, ECT2, EDC3, EDEM1, EDF1, EEA1, EEF1G, EEF2, EFCAB7, EFHB, EFHD2, EFL1, EFNA1, EFNA3, EFR3A, EFTUD2, EGR1, EHMT1, EHMT2, EI24, EID1, EIF1, EIF1AD, EIF1AX, EIF2A,
EIF2B1, EIF2B2, EIF2B3, EIF2B4, EIF2S1, EIF2S2, EIF3A, EIF3H, EIF3M, EIF4A1, EIF4A2, EIF4A3, EIF4E, EIF4EBP3, EIF4G2, EIF4H, EIF5A, EIF5A2, EIF5B, EIPR1, ELAC2, ELAVL1, ELF2, ELK1, ELL,
ELL2, ELOA, ELOC, ELOVL6, ELP1, ELP2, ELP3, ELP6, EMC2, EMC3, EMC4, EMC9, EME1, EML5, EML6, EMP3, EMSY, ENC1, ENDOG, ENDOV, ENKUR, ENO1, ENOX2, ENPP3, ENSA,
ENTPD4, ENY2, EOLA1, EOLA2, EP400P1, EPC2, EPM2AIP1, EPRS1, EPS8L1, ERAL1, ERAP1, ERBB3, ERBIN, ERC1, ERCC1, ERCC5, ERCC6L, ERCC6L2, ERCC8, ERF, ERG28, ERI1, ERI2, ERLEC1, ERMARD,
ERMP1, ERP29, ERP44, ERVK3-1, ESCO1, ESCO2, ESF1, ESPL1, ESPN, ESR2, ESS2, ESYT1, ESYT2, ETNK1, ETS2, ETV3, ETV4, EVI5L, EWSR1, EXD1, EXD2, EXO1, EXOC2, EXOC4, EXOC6B,
EXOSC3, EXOSC4, EXOSC8, EYA3, EZR, F12, FADS1, FADS2, FAF1, FAM114A2, FAM117A, FAM117B, FAM133B, FAM13A, FAM161A, FAM161B, FAM162A, FAM168A, FAM174C, FAM184A, FAM185A, FAM187A, FAM193A, FAM199X, FAM20B,
FAM216A, FAM217B, FAM218A, FAM222A, FAM222B, FAM227B, FAM228B, FAM234A, FAM241B, FAM53C, FAM76B, FAN1, FANCA, FANCB, FANCD2, FANCE, FANCI, FARP1, FARS2, FASTKD1, FASTKD2, FASTKD3, FASTKD4, FAU, FBH1,
FBL, FBXL16, FBXL17, FBXL19, FBXO15, FBXO22, FBXO30, FBXO31, FBXO33, FBXO34, FBXO36, FBXO38, FBXO4, FBXO42, FBXO45, FBXO6, FBXO8, FBXO9, FBXW11, FCF1, FCHO1, FCHO2, FCSK, FDPS, FDX1,
FDXR, FEM1A, FEM1B, FEN1, FERRY3, FGD6, FGF22, FGF9, FGFR1OP2, FGFR4, FGFRL1, FHIP1A, FHIP1B, FIBP, FICD, FIGNL1, FIS1, FIZ1, FKBP15, FKBP1A, FKBPL, FLAD1, FMC1, FN3K, FNTB,
FOSB, FOSL2, FOXA3, FOXJ3, FOXK1, FOXK2, FOXM1, FOXO3, FOXO4, FOXRED1, FPGT, FRA10AC1, FRAT1, FRMD5, FRMD8, FRS3, FRYL, FSCN1, FSD1, FSD1L, FSTL3, FTCDNL1, FTO, FTSJ1, FTSJ3,
FUS, FUT4, FXYD5, FYCO1, FYTTD1, FZD1, FZR1, G3BP1, G3BP2, G6PC3, GABARAP, GABPA, GABPB1, GABPB2, GAK, GALC, GALE, GALK2, GALM, GALNT2, GALNT5, GALNT7, GAN, GANC, GAR1,
GAREM2, GARS1, GART, GAS2L1, GATA1, GATA5, GATAD2A, GATB, GATC, GBA1, GBF1, GCC2, GCDH, GDF15, GDPD5, GDPGP1, GEMIN6, GEMIN8, GET1, GFER, GFI1B, GFM2, GFPT1, GGA1, GGH,
GGNBP2, GHDC, GID4, GID8, GIGYF2, GIN1, GINS1, GINS3, GINS4, GLCCI1, GLG1, GLMN, GLOD4, GLRX, GLRX5, GLUD1, GLYCTK, GLYR1, GMCL1, GMEB1, GMFG, GMPPB, GMPR2, GNA13, GNAS,
GNB1, GNB1L, GNB2, GNE, GNG5, GNL1, GNL2, GNL3, GNPNAT1, GNS, GOLGA3, GOLGA5, GOLGA8A, GON4L, GORASP2, GOSR1, GOSR2, GOT1, GOT2, GPAM, GPANK1, GPAT4, GPATCH3, GPBP1L1, GPCPD1,
GPHN, GPI, GPKOW, GPN2, GPN3, GPR68, GPS1, GPS2, GPSM2, GPSM3, GPX1, GRHPR, GRINA, GRK6, GSE1, GSK3A, GSTCD, GSTO1, GSTZ1, GTF2A1, GTF2B, GTF2E1, GTF2H1, GTF2H3, GTF2H4,
GTF2I, GTPBP1, GTPBP10, GTPBP2, GTPBP4, GTPBP6, GUCA1A, GUF1, GUK1, GULP1, GUSB, GXYLT1, GYPB, GZF1, H2AC11, H2AC20, H2AX, H2AZ2, H2BC11, H2BC15, H2BC17, H2BC21, H2BC4, H3-3A, H3C1,
H4C1, H6PD, HACD2, HACE1, HACL2, HAGH, HAPSTR1, HARBI1, HAUS2, HAUS6, HAUS7, HAVCR2, HAX1, HBD, HBM, HBP1, HBS1L, HCCS, HCFC1R1, HDAC3, HDAC5, HDAC6, HDAC8, HDDC2, HDGF,
HDGFL2, HDHD5, HDLBP, HELB, HELQ, HEMK1, HEMK2, HES4, HEXIM1, HGH1, HGS, HIBCH, HIF1A, HIKESHI, HILPDA, HINFP, HINT3, HIPK2, HIPK3, HIRA, HIRIP3, HMBOX1, HMBS, HMCES, HMG20A,
HMG20B, HMGB1, HMGCL, HMGCR, HMGN2, HMGXB3, HMOX2, HMX3, HNRNPA0, HNRNPA3, HNRNPAB, HNRNPC, HNRNPF, HNRNPH3, HNRNPL, HNRNPU, HNRNPUL1, HNRNPUL2, HNRNPUL2-BSCL2, HOMER1, HOOK2, HOXB9, HP1BP3, HPN, HPS3,
HPS4, HPS5, HRAS, HSBP1, HSCB, HSD11B1L, HSD17B6, HSDL2, HSP90AB1, HSP90B1, HSPA13, HSPA14, HSPA4, HSPA5, HSPD1, HSPE1, HSPE1-MOB4, HSPG2, HSPH1, HTD2, IARS1, IBA57, ICE1, ICE2, ID2,
IDH1, IDH3B, IDI1, IER2, IER3IP1, IER5, IFI16, IFNAR1, IFRD1, IFRD2, IFT140, IFT172, IFT20, IFT25, IFT38, IFT46, IFT52, IFT56, IFT70A, IFT70B, IFT74, IFTAP, IGF1R, IGF2BP3, IGHMBP2,
IKBIP, IKBKB, IKZF4, IL17RA, IL1R1, IL23A, IL5, IL5RA, ILF3, ILK, IMMT, IMP3, IMPA1, IMPACT, IMPDH2, ING1, ING2, ING3, ING4, ING5, INHA, INIP, INO80B, INO80B-WBP1, INO80C,
INO80E, INTS10, INTS12, INTS13, INTS2, INTS9, INVS, IP6K1, IP6K2, IPO11, IPO5, IPO7, IQCB1, IQGAP2, IRAK4, IREB2, IRF1, IRF2BP1, IRF3, IRGQ, ISCA1, ISG15, ISG20, ISG20L2, ISL2,
ISLR2, ISOC2, IST1, ISY1, ISYNA1, ITFG2, ITGAE, ITGB3BP, ITGB6, ITK, ITPKA, IVNS1ABP, IWS1, IZUMO4, JAG2, JARID2, JMJD6, JMY, JPT1, JUNB, JUND, JUP, KANSL2, KANSL3, KAT14,
KAT6B, KAT7, KAT8, KATNAL1, KBTBD2, KBTBD3, KBTBD4, KBTBD6, KBTBD7, KBTBD8, KCNC3, KCNH2, KCNH4, KCNIP2, KCNK1, KCNQ2, KCTD15, KCTD18, KCTD2, KCTD5, KDM2A, KDM3A, KDM4C, KDM4D, KDM5B,
KDM5C, KDM6A, KDM7A, KDM8, KGD4, KHDC4, KHDRBS1, KHK, KHSRP, KIAA0040, KIAA0319L, KIAA0586, KIAA0753, KIAA1143, KIAA1328, KIAA1586, KIAA1958, KICS2, KIF14, KIF15, KIF18A, KIF20B, KIF21A, KIF22, KIF2A,
KIF2C, KIF3C, KIF4A, KIF9, KIFC1, KIFC2, KIRREL2, KLF11, KLF13, KLF16, KLF4, KLHDC1, KLHDC10, KLHDC3, KLHDC9, KLHL12, KLHL17, KLHL18, KLHL23, KLHL28, KLHL32, KLHL36, KLK2, KLLN, KMT2B,
KMT2D, KNL1, KPNA1, KPNA2, KPNA5, KPNB1, KPTN, KRAS, KREMEN2, KRR1, KTI12, KXD1, L2HGDH, L3MBTL2, LAMB2, LAMP1, LAMTOR2, LAMTOR3, LAMTOR5, LAP3, LAPTM4A, LARP1, LARP4, LARP4B, LARP7,
LARS1, LAS1L, LBHD1, LCLAT1, LCMT1, LCOR, LCORL, LDAH, LDB1, LEKR1, LEMD2, LEMD3, LENG8, LETMD1, LGI4, LHPP, LHX2, LHX6, LIAS, LIG1, LIMA1, LIN54, LIPG, LIPT1, LIPT2,
LMAN2, LMBR1, LMBRD1, LMF1, LMF2, LMLN, LMTK2, LMTK3, LOC114841037, LOC441493, LOC730098, LONP1, LONP2, LPXN, LRBA, LRFN4, LRIG1, LRIG2, LRP2BP, LRP6, LRPPRC, LRR1, LRRC20, LRRC23, LRRC27,
LRRC28, LRRC37A3, LRRC40, LRRC41, LRRC42, LRRC46, LRRC56, LRRC57, LRRC59, LRRC61, LRRIQ3, LRSAM1, LRTOMT, LSG1, LSM10, LSM12, LSM14B, LSM4, LSM5, LSM8, LSS, LTA4H, LTAP1, LTBP3, LTBR,
LTO1, LUC7L, LUC7L2, LYN, LYPLAL1, LYRM1, LYRM2, LYRM4, LYSMD1, LYSMD3, LZIC, LZTR1, LZTS2, MACC1, MACO1, MAD2L1, MAD2L1BP, MAF1, MAFF, MAG, MAGEA12, MAGEB1, MAGEB2, MAGEC2, MAGT1,
MAK16, MALT1, MAML1, MAML3, MAN1A1, MAN1A2, MAN1B1, MANBAL, MANEAL, MAP1LC3B, MAP2K1, MAP2K5, MAP2K7, MAP3K10, MAP3K11, MAP3K12, MAP3K14, MAP3K7, MAP3K9, MAP4, MAP4K5, MAPDA, MAPRE1, MARCHF4, MARCHF5,
MARCHF8, MARS2, MASP2, MASTL, MAT2B, MATCAP1, MATCAP2, MATR3, MAU2, MAX, MBD1, MBD3, MBLAC2, MBOAT2, MBP, MBTD1, MBTPS1, MBTPS2, MCAT, MCCC1, MCM10, MCM2, MCM4, MCM7, MCM8,
MCMBP, MCPH1, MCRIP2, MCRS1, MDC1, MDH1, MDH1B, MDM4, MDN1, MDP1, MEA1, MEAF6, MECOM, MECR, MED11, MED15, MED17, MED19, MED20, MED23, MED26, MED29, MED30, MED4, MED7,
MED8, MEF2A, MEF2B, MEGF6, MEIS2, MEN1, MEPCE, METAP1, METAP1D, METTL15, METTL23, METTL25, METTL25B, METTL26, METTL2B, METTL3, METTL4, MEX3B, MFAP1, MFAP3, MFF, MFN2, MFSD1, MFSD11, MGAT2,
MGME1, MGRN1, MGST1, MGST2, MIA2, MIA3, MICOS13, MIEF2, MIGA1, MIMS1, MINDY1, MINK1, MIPEP, MIS12, MIS18BP1, MISFA, MITD1, MIX23, MKNK2, MKRN1, MKRN2, MLH1, MLLT1, MLLT10, MMAB,
MMACHC, MMADHC, MMP24OS, MMUT, MND1, MNS1, MNT, MOB3A, MOB4, MOCS1, MON1B, MORC1, MORF4L2, MORN1, MORN2, MOSPD2, MPHOSPH6, MPHOSPH8, MPHOSPH9, MPI, MPV17L2, MRFAP1, MRFAP1L1, MRM3, MRNIP,
MRPL1, MRPL10, MRPL11, MRPL13, MRPL16, MRPL18, MRPL21, MRPL24, MRPL27, MRPL28, MRPL30, MRPL32, MRPL36, MRPL37, MRPL38, MRPL39, MRPL4, MRPL40, MRPL42, MRPL45, MRPL46, MRPL47, MRPL48, MRPL49, MRPL50,
MRPL51, MRPL52, MRPL53, MRPL54, MRPS10, MRPS11, MRPS12, MRPS14, MRPS15, MRPS17, MRPS18A, MRPS18C, MRPS21, MRPS23, MRPS27, MRPS28, MRPS31, MRPS33, MRRF, MSL3, MSMO1, MSTO1, MTBP, MTCH2, MTDH,
MTERF4, MTF1, MTF2, MTG1, MTHFD1L, MTHFD2L, MTHFR, MTHFS, MTIF2, MTIF3, MTLN, MTMR10, MTMR12, MTMR3, MTMR9, MTO1, MTOR, MTRES1, MTRF1, MTRFR, MTRR, MTTP, MTX2, MUL1, MUTYH,
MVK, MXI1, MYCBP2, MYDGF, MYL12A, MYL3, MYL4, MYL6B, MYO18A, MYO9B, MYOM2, MZF1, MZT1, MZT2A, N4BP2L2, NAA11, NAA60, NAB2, NABP1, NACA, NADK2, NAF1, NAGK, NAIF1, NAP1L1,
NAP1L4, NAPA, NAPB, NARS1, NARS2, NASP, NAT10, NAT9, NBEAL1, NBN, NBPF15, NBPF19, NBR1, NCAPD2, NCAPG2, NCAPH2, NCBP1, NCBP2, NCBP2AS2, NCDN, NCEH1, NCK1, NCKIPSD, NCLN, NCOA3
